Organism: Mus musculus
Source: Gene Ontology annotations
Aspect: molecular function
Evidence codes: IBA biological aspect of ancestor; IDA direct assay; IEA electronic annotation; IMP mutant phenotype; ISO sequence orthology; ISS sequence or structural similarity

Genes annotated directly (8):
- Gxylt1 (glucoside xylosyltransferase 1): enables, ISS; IBA; IEA; ISO
- Gxylt2 (glucoside xylosyltransferase 2): enables, ISS; IBA; IEA; ISO
- Poglut1 (protein O-glucosyltransferase 1): enables, IDA PMID:21949356; IMP PMID:21949356; IBA; IEA; 1 more
- Poglut2 (protein O-glucosyltransferase 2): enables, ISS; IEA; ISO
- Poglut3 (protein O-glucosyltransferase 3): enables, ISS; IEA; ISO
- Ugt3a1 (UDP glycosyltransferases 3 family, polypeptide A1): enables, ISO
- Ugt3a2 (UDP glycosyltransferases 3 family, polypeptide A2): enables, ISO
- Xxylt1 (xyloside xylosyltransferase 1): enables, IDA PMID:26414444; IEA; ISO

Further genes annotated to more specific terms (3):
Xylt1 Rxylt1 Xylt2

GO term: UDP-xylosyltransferase activity
Catalysis of the transfer of a xylosyl group from UDP-xylose to an acceptor molecule.
Identifier: GO:0035252
Parent terms: is a UDP-glycosyltransferase activity; is a xylosyltransferase activity
Child terms with annotated genes: protein xylosyltransferase activity (2); ribitol beta-1,4-xylosyltransferase activity (1); xylosyl alpha-1,3-xylosyltransferase activity (1); EGF-domain serine xylosyltransferase activity (3); UDP-D-xylose:beta-D-glucoside alpha-1,3-D-xylosyltransferase activity (2)
